Angiogenic Switch
Homo sapiens, Enrichr library DisGeNET

Set type: genes associated with a disease
Resource: https://www.disgenet.org

Genes (74):
- ADM (adrenomedullin)
- AGFG1 (ArfGAP with FG repeats 1)
- AHSA1 (activator of HSP90 ATPase activity 1)
- AIMP2 (aminoacyl tRNA synthetase complex interacting multifunctional protein 2)
- ANGPT1 (angiopoietin 1)
- ANGPT2 (angiopoietin 2)
- CDKN2A (cyclin dependent kinase inhibitor 2A)
- COL18A1 (collagen type XVIII alpha 1 chain)
- CRISP2 (cysteine rich secretory protein 2)
- CRK (CRK proto-oncogene, adaptor protein)
- CXCL12 (C-X-C motif chemokine ligand 12)
- CXCR4 (C-X-C motif chemokine receptor 4)
- DCAF1 (DDB1 and CUL4 associated factor 1)
- DKK3 (dickkopf Wnt signaling pathway inhibitor 3)
- E2F1 (E2F transcription factor 1)
- EGR1 (early growth response 1)
- ELAVL1 (ELAV like RNA binding protein 1)
- EPAS1 (endothelial PAS domain protein 1)
- ERBB2 (erb-b2 receptor tyrosine kinase 2)
- FGF13 (fibroblast growth factor 13)
- FGF2 (fibroblast growth factor 2)
- FLT1 (fms related receptor tyrosine kinase 1)
- GAB2 (GRB2 associated binding protein 2)
- GRAP2 (GRB2 related adaptor protein 2)
- GRK2 (G protein-coupled receptor kinase 2)
- HIF1A (hypoxia inducible factor 1 subunit alpha)
- HMOX1 (heme oxygenase 1)
- HOXB7 (homeobox B7)
- HOXB9 (homeobox B9)
- IGFBP4 (insulin like growth factor binding protein 4)
- KRT14 (keratin 14)
- LGALS3 (galectin 3)
- MAPK1 (mitogen-activated protein kinase 1)
- MAPK14 (mitogen-activated protein kinase 14)
- MIR132 (microRNA 132)
- MIR17 (microRNA 17)
- MMP17 (matrix metallopeptidase 17)
- MMP9 (matrix metallopeptidase 9)
- NR2F2 (nuclear receptor subfamily 2 group F member 2)
- PGK1 (phosphoglycerate kinase 1)
- PIK3CA (phosphatidylinositol-4,5-bisphosphate 3-kinase catalytic subunit alpha)
- PIK3CB (phosphatidylinositol-4,5-bisphosphate 3-kinase catalytic subunit beta)
- PIK3CD (phosphatidylinositol-4,5-bisphosphate 3-kinase catalytic subunit delta)
- PIK3CG (phosphatidylinositol-4,5-bisphosphate 3-kinase catalytic subunit gamma)
- POLDIP2 (DNA polymerase delta interacting protein 2)
- PRSS55 (serine protease 55)
- PTGS2 (prostaglandin-endoperoxide synthase 2)
- RAG1 (recombination activating 1)
- RALBP1 (ralA binding protein 1)
- RGS5 (regulator of G protein signaling 5)
- RIPK1 (receptor interacting serine/threonine kinase 1)
- RNF19A (ring finger protein 19A, RBR E3 ubiquitin protein ligase)
- RPAIN (RPA interacting protein)
- S100A13 (S100 calcium binding protein A13)
- SEMA3A (semaphorin 3A)
- SERPINE1 (serpin family E member 1)
- SETD2 (SET domain containing 2, histone lysine methyltransferase)
- SOD2 (superoxide dismutase 2)
- SPZ1 (spermatogenic leucine zipper 1)
- SRSF2 (serine and arginine rich splicing factor 2)
- TGFB1 (transforming growth factor beta 1)
- THBS1 (thrombospondin 1)
- THBS2 (thrombospondin 2)
- TP53 (tumor protein p53)
- TRPC4 (transient receptor potential cation channel subfamily C member 4)
- UQCRFS1 (ubiquinol-cytochrome c reductase, Rieske iron-sulfur polypeptide 1)
- VEGFA (vascular endothelial growth factor A)
- VEGFB (vascular endothelial growth factor B)
- VEGFC (vascular endothelial growth factor C)
- VEGFD (vascular endothelial growth factor D)
- VHL (von Hippel-Lindau tumor suppressor)
- VPS51 (VPS51 subunit of GARP complex)
- WNT7B (Wnt family member 7B)
- ZFP36 (ZFP36 zinc finger CCCH-type)
